Transcription factor: ZNF345 (zinc finger protein 345)
Species: Homo sapiens
Database: ChEA3 tissue library, osteoblast
Content: genes co-expressed with the factor in samples of this tissue

Co-expressed genes (300):
KCNB1, ZNF527, ZNF347, ETFBKMT, ZNF471, ZNF546, ZNF382, GTF2IRD2, ZNF233, ABO, MYCBPAP, LILRB4, UBE2Q2P2, NLRC3, AMD1P4, TMPRSS4, CCDC30, FAM227A, ATXN3, TOGARAM2, ZNF431, ZDHHC15, KCNT1, STK3, LRRC57,
ZNF891, ZNF383, DRC3, CAPS2, PLEKHD1, CCDC125, GALR1, RP3-449O17.1, ZNF571, ZNF660, ZNF611, C4BPB, TCEANC, ZNF26, CLN5, MYH7B, RPAP2, CYP2B7P, FAM186A, AKR1B15, RGR, MYLK3, POTEC, PCDHA4, ZNF713,
STK33, FAM228B, RBFOX3, ITK, ZNF674, ZNF37A, KATNAL2, CCDC122, CATSPERG, ZNF567, ARMC10, NUBPL, FAM47E, ZFP14, MRPS17P1, STRC, ZNF766, RDH16, TMC2, UNC80, ZNF396, ZNF19, APOL4, GADL1, METTL8,
KIAA2012, AK9, OR7D2, AL596220.1, ATP9B, NOPCHAP1, CYP4A11, INTU, NPAP1, PCBD2, ZBP1, ZNF445, ZNF483, ZNF169, ACSM2A, AC008072.1, HTN1, AL023806.1, ZNF670-ZNF695, MACROD2, REL, RP11-719K4.7, IGFL4, PLIN5, LYPD5,
ACOXL, NAPB, OPRD1, TLCD2, ALOX12P2, USP6, TRIM73, EYS, GOLGA8R, USP8, PPP5D1P, FTO, CFAP107, ZNF554, PPIL6, ARHGAP8, NRDE2, RP1-76C18.1, FGF13, ABCC6, SYT17, FRK, ZNF665, PROM1, MAPT,
ALDH8A1, LRTOMT, FTLP6, DUSP28, FNTA, BKGD, RP11-526A4.1, KLRD1, LRRC74B, RP11-188P8.3, MTO1, AGBL1, OLA1P3, TBC1D32, LINC02898, POTEI, ADGRD2, PDE6A, SHISAL2A, CARINH, ZNF37BP, NPFFR1, YBX1P7, MYO15A, SLFN12L,
DNAJC19P6, TNR, PTPN7, ATP10B, TAC4, C12orf76, CYB5R5, WTIP, GRHL2, RP11-452D2.2, CFAP221, E2F3P2, MIPOL1, MRLN, SACK1F, ASB4, RAB3IP, WDPCP, ZKSCAN3, RP11-346C16.6, PRDM7, ACSM3, SLC44A3-AS1, ZNF7, CNKSR3,
ADAMTSL3, TMEM182, ANKRD36BP2, AP006285.1, AP006285.2, DCDC1, RP11-308D16.2, FAM153B, LY9, RP11-111M22.2, ANXA13, SLC14A2, HNRNPA1P54, ADGRG2, RP1-85D24.3, HLA-DQA1, CTCFL, GLIPR1L2, IYD, ADARB2, SRGAP3, RP11-153I24.5, GABPB2, SLC15A2, NMNAT1,
ZNF385C, AC109344.1, FBXO15, KCTD19, SPN, TMEM236, ZNF606, NOX5, SLC27A5, ZIK1P1, MGAT4C, SLC7A9, KPNA5, DNAH17, MTURN, KIR3DX1, IQCF3, NEK5, RHEX, RNF222, KRT18P1, CYP3A5, PCSK6, CFAP69, IGKV1-33,
RP11-116O11.2, SLC6A2, ZNF529, OPHN1, SLC28A2, AGO3, RP11-221H10.1, RP11-307A17.2, RP11-169L17.3, PRODH, REDIC1, RP11-720N19.1, IGHVII-20-3, FCRL5, HBM, TYW5, HELB, NOS1, RP11-124L9.2, TPH2, NUGGC, RP11-536C10.3, EPPIN, GRM6, NDUFB9P1,
TRPM3, RP11-455G16.1, LIN28A, RP11-398A8.1, SLC38A6, MUC5B, ZBTB8B, SREK1, CCDC180, FAM241A, SSTR2, RP11-726G1.1, SIRT5, SYNJ2BP, SCNN1G, MCF2L2, NWD1, ECT2L, HTN3, DMAC2L, CSMD3, ANKLE1, NIBAN3, RSU1P2, ODF2L,
CYP4F8, MTCO1P4, RP11-399F4.1, RP4-717M23.2, ERVW-1, INMT, KIAA1328, SIDT1, SHISA9, SULT1C5P, ZFP82, TMEM212, NCMAP, HMGN1P12, HCAR1, USP49, FER1L5, RPH3A, CFTR, GFI1B, SGK3, SPINK9, RP4-682E18.1, CFAP97D1, ZNF200
